Organism: Homo sapiens
Source: SignatureDB (Staudt laboratory)

Genes (19):
DSP, KRT14, KRT15, KRT17, KRT4, KRT5, KRT6A, KRT6B, LYPD3, PERP, PKP1, S100A2, S100A7, SERPINB5, SFN, SPRR1A, SPRR1B, SPRR3, TRIM29

Gene list: EPITHELIAL KERITIN NODE1641
